Organism: Macaca mulatta
Source: Gene Ontology annotations
Aspect: biological process
Evidence codes: IEA electronic annotation

Genes annotated directly (3):
- MEF2C (myocyte enhancer factor 2C): involved in, IEA
- SKI (SKI proto-oncogene): involved in, IEA
- SORT1 (sortilin 1): involved in, IEA

Further genes annotated to more specific terms (30):
ACTA1, ACTN1, ADAMTS15, ADAMTS5, ADGRB3, CD81, CD9, CNTNAP1, COL6A1, DOCK1, DOCK2, DOCK5, ERVFRD-1, ERVMER34-1, ERVV-1, ERVV-2, IGF1, KLHL40, LMOD3, LOC114676987, MYMK, MYOD1, MYORG, NPHS1, PLEC,
PPP3CB, PTGFRN, RYR1, SIX4, TMEM182

GO term: myotube differentiation
The process in which a relatively unspecialized cell acquires specialized features of a myotube cell. Myotube differentiation starts with myoblast fusion and the appearance of specific cell markers (this is the cell development step). Then individual myotubes can fuse to form bigger myotubes and start to contract. Myotubes are multinucleated cells that are formed when proliferating myoblasts exit the cell cycle, differentiate and fuse.
Identifier: GO:0014902
Parent terms: is a striated muscle cell differentiation
Child terms with annotated genes: myoblast fusion (16); myotube cell development (13); myotube differentiation involved in skeletal muscle regeneration (4); skeletal muscle fiber differentiation (1)
